# PMC3500769-srep00875-s3.xls-GATA3-Time 1 GATA3

Organism: Homo sapiens
Source: Enrichr library Rummagene transcription factors
Set type: gene sets mined from supplementary tables of open-access papers
Resource: https://rummagene.com/

Genes (431):
AAMDC ACBD6 ACE ADAM21 ADAMTSL4 ADAT1 ADORA1 AMPD1 ANP32E AP4B1 AP4E1 APPBP2 ARFGEF2 ARL4D ARPP19 ASTN1 ATOSA ATP1A1 ATP4A ATP6V1G3 ATP8B4 AVPR1A BATF BCAS1 BCAS2
BCAS3 BCL2L1 BCL2L10 BCL2L15 BMP7 BRINP3 BRIP1 BRMS1L BTBD7 BTG2 BTRC CA4 CACNA1E CAMSAP2 CAND1 CASQ2 CBLN4 CBY2 CCDC177 CCDC83 CCN1 CCND1 CCNK CD160 CD44
CD55 CDC27 CDC50B CDH13 CDKL1 CDKN3 CDYL2 CEP128 CGN CHCT1 CHD1L CHD6 CHEK2 CIPC CLEC14A CLTC CPSF2 CR2 CRISPLD2 CRNN CSDE1 CSRP1 CTCFL CTSS CYB561
CYB5R1 CYP19A1 CYP24A1 DBNDD1 DCAF4 DCAF4L1 DCAF4L2 DCAF5 DCLRE1B DDHD1 DDX59 DEFB118 DEFB119 DEFB123 DENND2C DGCR6 DGCR6L DGLUCY DHX32 DHX40 DHX9 DIP2B DLST DMXL2 DNM3
DOK5 DPF3 DPY19L2 DPY19L2P1 DPY19L2P2 DSCAM DTWD1 DYNLRB2 EGLN3 EIF4B ELF5 EMSY ENSA EP400 ESD ESR2 EVL EYA2 FAM227B FANCM FANK1 FASLG FBXO33 FCHSD2 FGF7
FLG2 FLRT2 FMO2 FMO5 FMOD FOXA1 FRMD6 FUT8 GABPB2 GAS2 GDAP2 GJA5 GLDN GNAS GNB5 GNS GPATCH2L GPHN GPR37L1 GTF2A1 GTF3C1 HAO1 HCK HDC HEATR6
HECTD2 HFM1 HIPK1 HJV HM13 HMCN1 HMGCS2 HOXC13 HRNR HSD17B2 HTR2A HYDIN IER5 INTS2 INTS4 IVNS1ABP JDP2 JKAMP KCND3 KCNH5 KCNJ4 KCNK2 KCNT2 KIF16B KIF5B
KRT6A KRT6B KRT6C KRT8 KTN1 LAMC1 LAMC2 LCP1 LDHAL6A LDHAL6B LEO1 LIMA1 LRCH1 LRFN4 LRFN5 LRRC42 LYSMD2 MAB21L3 MACROD2 MAF MAGI3 MAPK6 MARCHF10 MBIP MBTPS1
MC3R MCL1 MED13 METTL15 METTL15P1 MIDEAS MIMS2 MIPOL1 MON2 MPHOSPH6 MR1 MRC2 MSRB3 MTHFSD MTIF3 MYLK2 MYO5A MYO5C MYOM1 NAV1 NAV2 NCOA3 NEK7 NELL1 NFATC2
NGF NHLH2 NIBAN1 NLE1 NOTCH2 NPEPL1 NR5A2 NRAS NRXN3 NTNG1 NUMB OLFML3 ONECUT1 OTUD7B P4HA3 PAMR1 PAPPA2 PARD6B PARN PCK1 PCNX1 PDE3A PDE4DIP PDZK1 PDZK1P1
PECAM1 PFDN4 PHACTR3 PHGDH PHOX2A PHTF1 PICALM PLCB1 PLCG1 PLD4 PLEKHA6 PLEKHB1 PLEKHG3 PLEKHH1 PLEKHO1 PLXDC2 PMEPA1 POGZ PPFIA1 PPM1A PPM1D PPM1E PPP1R12B PPP1R15B PREX1
PRKAB2 PRKCH PRMT3 PRMT6 PRR11 PSMA6 PSMA8 PTPN22 PTPRC PTPRM PTPRT RAB22A RAB3IP RAB6A RAB6C RAB6D RABGAP1L RAD51B RAD51C RAE1 RASAL2 RBM38 RCE1 REG4 RELT
RGS6 RIPOR3 RNF115 RO60 RPRD2 RPS6KB1 RSBN1 RTEL1 RUBCNL S100A10 S100A11 SCG3 SDR42E1 SEC16B SEC22B SEL1L SETDB1 SF3B4 SIKE1 SIPA1L1 SIX1 SIX6 SKA2 SKAP1 SLC11A2
SLC22A15 SLC25A21 SLC25A24 SLC25A44 SLC27A2 SLC38A1 SLC38A6 SLC60A1 SLC8A3 SLIRP SMG8 SORCS1 SOX6 SP1 SPATA17 SPO11 SPPL2A SPTLC2 SRGAP1 SRP54 STON2 STX16 STX6 SUCO SULF2
SYCP1 SYCP2 SYT16 SYT6 SYTL2 SYVN1 TAFA2 TBX2 TBX4 TC2N TCF25 TCHHL1 TEAD1 TEX14 TEX2 TGFB2 THEM4 THEM5 TIPE3 TLK2 TMEM183A TMEM183BP TMEM260 TMEM9 TMOD2
TMOD3 TNFAIP2 TNNI1 TOP1 TPM3 TPT1 TPT1P8 TPX2 TRIM33 TRIM37 TSG101 TSHB TSHZ2 TSPAN2 TTC17 TTC6 TTC7B TTLL5 TTLL9 TUBD1 TUFT1 UEVLD UNC79 USH2A USP14
USP32 USP6 UVRAG VAC14 VANGL1 VAPB VAV3 VMP1 VPS45 VRTN WDR20 WDR72 WDR74 WIF1 WWOX XPR1 YPEL2 ZBP1 ZBTB1 ZBTB25 ZC3H11A ZC3H11B ZC3H13 ZCRB1 ZFP64
ZFYVE1 ZHX3 ZMYND8 ZNF217 ZNF281 ZNF880

Study: PMC3500769
